Organism: Drosophila melanogaster
Source: Gene Ontology annotations
Aspect: biological process
Evidence codes: IBA biological aspect of ancestor; IEA electronic annotation

Genes annotated directly (1):
- Pi3K59F (Phosphatidylinositol 3-kinase 59F): involved in, IBA; IEA

Genes annotated directly: involved in, IBA (6):
- Atg17 (Autophagy-related 17)
- Atg18a (Autophagy-related 18a)
- Atg18b (Autophagy-related 18b)
- Atg2 (Autophagy-related 2)
- CG11975 (uncharacterized protein)
- Vps15 (Vacuolar protein sorting 15)

GO term: pexophagy
The selective autophagy process in which a peroxisome is degraded by macroautophagy.
Identifier: GO:0000425
Synonyms: macropexophagy
Parent terms: is a macroautophagy; is a autophagy of peroxisome
